Gene list: MYCL1
Species: Homo sapiens
Database: Enrichr library BioPlex 2017
Set type: proteins that physically interact with the named protein or belong to its complex
Resource: http://bioplex.hms.harvard.edu/

Genes (39):
TAF9, BRD8, KLC1, EPC1, JAZF1, SUPT7L, KLC2, HCCS, KIF5A, EP400, CASK, KIF5B, YEATS4, KLC3, RUVBL2, KLC4, EPC2, KAT5, SACK1H, MEAF6, TAF5L, CTU1, DPH1, SUPT20H, FBRS,
MORF4L1, MBTD1, NAGK, TRRAP, FOXK1, RUVBL1, ING3, APPBP2, KIF5C, CTU2, VPS72, DMAP1, MRGBP, AURKA
